Organism: Homo sapiens
Source: ChEA3 tissue library, colon
Content: genes co-expressed with the factor in samples of this tissue

Co-expressed genes (300):
NPHP3, ZKSCAN1, ZNF587, ZNF33A, SECISBP2, UBN2, GATAD1, PAN3, DGKH, SPG11, ENOSF1, SIRT5, ZNF780B, USP54, STAG3L3, ARFGEF1, USF3, SCAF11, GK5, ZNF33B, CBFA2T2, ZNF160, GOLGA2P5, GTF2IRD2B, RRN3P1,
CHD9, RALGAPB, DMTF1, ORC2, ZNF84, DMAC2L, CCT6A3P, ZNF224, KANSL3, ZNF320, AFDN, KCTD18, ZNF440, CFAP44, VPS8, BRWD1, ZMYM2, PLEKHH1, VPS54, PPARA, TARBP1, MAPKAPK5, DAPK2, DDX17, KRIT1,
CYP20A1, HECTD4, PLCE1, ZNF44, ZNF264, WDR59, SMG1, TRIM52, FARP2, LRIG2, KRABD5, SYNE2, ARFGEF2, UGT8, SEPSECS, REV1, ZNF252P, MPHOSPH8, NR2C2, DLG1, NF1, WDR73, DYNC1LI2, RBSN, PLA2R1,
ZSCAN12, NPIPB4, RALGAPA1, MAP3K13, TSC1, LRRC37A2, ZNF623, EVI5, BLTP1, GTF2IRD2, PPIP5K1, NDUFS1, CLCC1, DNAJC13, SETDB2, TRIM66, TMEM168, ZFP14, NCBP3, GOLGA6L9, BRWD3, TFDP2, RCOR3, OTUD7B, DNAJC16,
IREB2, PWWP2A, ZNF700, NNT, ASH1L, ZNF605, UBR2, NBR1, DMXL1, VSIG10, LPIN3, RSF1, STAG3L2, ZFC3H1, TBL1XR1, USP24, MPV17L, TASOR, CEP44, DPY19L1P1, ATP7B, C2CD5, PHKB, XIAP, ACOT11,
BCLAF3, RUFY2, ZNF83, ROCK2, VPS13D, MYO9A, BRD10, FRYL, N4BP2L2, BAZ2B, GPALPP1, ZSCAN29, FKTN, SBF2, SYTL2, ARHGEF12, NHLRC3, ZNF808, ATF7IP, MYSM1, RGPD6, PRKCA, ZNF549, RUFY3, ANGEL2,
RC3H1, PTEN, BIRC6, ATP8A1, CHPT1, USP33, ZYG11B, ZNF432, ZBTB37, MON2, NKTR, STRN, SNX30, AKAP9, TRIM56, KDM5A, DMXL2, EXOC4, NR6A1, PPP2R3A, RPS6KA3, BTBD8, FBXO9, UBE3B, INSR,
SLC19A3, OFD1, HEATR5B, APAF1, PBX1, ZNF652, ATP6V0A2, ANKHD1, UVSSA, ZBTB38, CATSPER2, PPP1R9A, ATF7IP2, CHD7, SOS2, LNPK, ZNF621, SETD2, BOD1L1, PRELID2, ZMYND8, LATS1, DOCK1, NUDT4, PAWR,
TYW5, EML4, VPS13C, SENP6, CEP162, ANAPC4, TRIO, FBXL20, NSD3, TTC3, ATG14, SIK2, RAB11FIP1, ABCC6, NIPBL, ZC3H6, ZNF253, HYPK, MED28, ARHGAP5, PPM1A, ZNF462, POLK, STAG3L5P, FAM149B1,
RABGAP1L, TRABD2A, ZC3H11A, GON4L, MAVS, AMY2B, PPARGC1B, NTPCR, PIAS2, OTUD3, GNAQ, HPS4, ZFYVE26, ABCA5, DENND11, KIF13A, DHFR2, SACK1F, LETMD1, PLEKHA5, CCDC14, RAB3GAP2, PRKAA1, PPIP5K2, ZNF169,
ZFP30, SPTBN1, ZNF75D, MAP3K2, PATJ, INO80D, ERBIN, KMT2C, ZFP62, USP34, GPR82, ZNF91, RICTOR, MSH3, CLMN, BMPR1A, TOGARAM1, PYROXD1, ZNF486, USP12, GAB1, TMEM106B, CNTN3, BRI3BPP1, STEAP2,
PIK3C3, HERC1, IPO5P1, GCC2, ZNF587B, RP11-568K15.1, RAPGEF5, DPY19L3, TAB3, KIAA1958, SMC5, DOP1B, EPM2AIP1, MICAL3, PTPN3, CTD-2192J16.20, CASK, RALGAPA2, SPICE1, SYNJ2, RP11-288H12.3, ZNF662, TMEM68, FGFR2, SLC25A16

Transcription factor: ZNF514 (zinc finger protein 514)
